GO0051216 cartilage development
Mus musculus, miEAA, miRWalk GO mature

microRNAs (40):
- mmu-miR-34c-5p
- mmu-miR-340-5p
- mmu-miR-136-5p
- mmu-miR-199a-3p
- mmu-miR-29a-3p
- mmu-miR-15a-5p
- mmu-miR-135a-5p
- mmu-miR-219a-5p
- mmu-miR-200c-3p
- mmu-miR-1a-3p
- mmu-miR-145a-5p
- mmu-miR-200b-3p
- mmu-let-7b-5p
- mmu-miR-181a-5p
- mmu-miR-486a-5p
- mmu-miR-26a-5p
- mmu-miR-27b-3p
- mmu-miR-17-5p
- mmu-miR-758-3p
- mmu-miR-200a-3p
- mmu-miR-29b-3p
- mmu-miR-471-5p
- mmu-miR-425-5p
- mmu-miR-9-5p
- mmu-miR-23b-3p
- mmu-miR-122-5p
- mmu-miR-34b-5p
- mmu-miR-141-3p
- mmu-miR-7b-5p
- mmu-miR-297a-5p
- mmu-miR-20a-5p
- mmu-miR-541-5p
- mmu-miR-223-3p
- mmu-miR-429-3p
- mmu-miR-324-3p
- mmu-miR-24-3p
- mmu-miR-206-3p
- mmu-miR-124-3p
- mmu-miR-93-5p
- mmu-miR-106b-5p
